Gene list: MG(0:0/22:6(4Z,7Z,10Z,13Z,16Z,19Z)/0:0)
Species: Homo sapiens
Database: Harmonizome dataset HMDB Metabolites of Enzymes
Link: http://www.hmdb.ca/metabolites/HMDB11557
Set type: metabolite
Association: protein-metabolite associations by manual literature curation
Measurement: association by literature curation

Genes (8):
ACP6 AGK ENPP6 LIPE MGLL MOGAT1 MOGAT2 MOGAT3
